Organism: Homo sapiens
Source: BloodGen3 blood transcription modules
Method: co-expression across 16 blood transcriptome conditions

Genes (34):
ABCB9, ANKZF1, AVEN, CACTIN, CROCC, CWC22, DEAF1, FBLN2, FHIT, FTSJ1, HNRNPA3, LOC644172, LOC648405, METTL21A, MSL2, MTRES1, POP1, RNF111, RNPS1, SH2D3A, SLC25A26, SLC25A42, SMAD7, SORD, SUPT3H,
THEM4, TIMM8A, TMIGD2, TMSB15B, UQCRB, VSIG1, ZC3H14, ZNF174, ZNF502

Module: M16.65 TGF-beta
Module aggregate: A5
